riboflavin transmembrane transporter activity
Drosophila melanogaster, Gene Ontology annotations

Enables the transfer of riboflavin from one side of a membrane to the other. Riboflavin (vitamin B2) is a water-soluble B-complex vitamin, converted in the cell to FMN and FAD, cofactors required for the function of flavoproteins.

Identifier: GO:0032217
Parent terms: is a vitamin transmembrane transporter activity
Aspect: molecular function
Evidence codes: IBA biological aspect of ancestor; IEA electronic annotation; IMP mutant phenotype; TAS traceable author statement

Genes annotated directly (2):
- Rift (Riboflavin transporter): enables, TAS PMID:29053833; IEA; IBA
- w (white): enables, IMP PMID:117796
